GO term: external side of plasma membrane
Species: Macaca mulatta
Database: Gene Ontology annotations
Description: The leaflet of the plasma membrane that faces the extracellular side of the cell, including any protein embedded in, attached to, or peripherally associated with it.
Identifier: GO:0009897
Synonyms: external leaflet of plasma membrane; outer surface of cytoplasmic membrane
Parent terms: is a side of membrane; part of plasma membrane; part of cell surface
Child terms with annotated genes: external side of apical plasma membrane (1)
Aspect: cellular component
Evidence codes: IBA biological aspect of ancestor; IEA electronic annotation; ISS sequence or structural similarity

Genes annotated directly (11):
- CCR5 (C-C motif chemokine receptor 5): is active in, IBA | located in, IEA; ISS
- CD34 (CD34 molecule): located in, IEA; ISS
- CLEC14A (C-type lectin domain containing 14A): is active in, IBA; IEA
- drb1: located in, ISS
- F2 (coagulation factor II, thrombin): colocalizes with, IEA
- HYAL2 (hyaluronidase 2): colocalizes with, IEA | located in, IEA
- LILRB1 (leukocyte immunoglobulin like receptor B1): located in, ISS
- LY6G5C (lymphocyte antigen 6 family member G5C): colocalizes with, IBA; IEA
- LY6G6C (lymphocyte antigen 6 family member G6C): colocalizes with, IBA; IEA
- LY6G6F (lymphocyte antigen 6 family member G6F): colocalizes with, IBA
- THY1 (Thy-1 cell surface antigen): located in, IEA; ISS | is active in, IBA

Genes annotated directly: located in, IEA (107):
- ABCG1 (ATP binding cassette subfamily G member 1)
- ICAM1 (intercellular adhesion molecule 1)
- IL33R (interleukin 33 receptor)
- CDH13 (cadherin 13)
- LDLR (low density lipoprotein receptor)
- TGFBR2 (transforming growth factor beta receptor 2)
- CLCN3 (chloride voltage-gated channel 3)
- LOC719831
- ITGA6 (integrin subunit alpha 6)
- GPC4 (glypican 4)
- NLGN1 (neuroligin 1)
- AMOT (angiomotin)
- ACE (angiotensin I converting enzyme)
- GLRA1 (glycine receptor alpha 1)
- ENOX2 (ecto-NOX disulfide-thiol exchanger 2)
- ITGAV (integrin subunit alpha V)
- ICOS (inducible T cell costimulator)
- CA4 (carbonic anhydrase 4)
- SCNN1B (sodium channel epithelial 1 subunit beta)
- ENPEP (glutamyl aminopeptidase)
- CALR (calreticulin)
- FOLR2 (folate receptor beta)
- IL31RA (interleukin 31 receptor A)
- ITGA2 (integrin subunit alpha 2)
- DNAI2 (dynein axonemal intermediate chain 2)
- FGA (fibrinogen alpha chain)
- TLR8 (toll like receptor 8)
- B2M (beta-2-microglobulin)
- CD9 (CD9 molecule)
- PTPRC (protein tyrosine phosphatase receptor type C)
- MFGE8 (milk fat globule EGF and factor V/VIII domain containing)
- SPA17 (sperm autoantigenic protein 17)
- CTSB (cathepsin B)
- S1PR1 (sphingosine-1-phosphate receptor 1)
- ASTN1 (astrotactin 1)
- LRP2 (LDL receptor related protein 2)
- CD40LG (CD40 ligand)
- ITGA2B (integrin subunit alpha 2b)
- FGB (fibrinogen beta chain)
- ITGAD (integrin subunit alpha D)
- DAG1 (dystroglycan 1)
- FGG (fibrinogen gamma chain)
- ITGB6 (integrin subunit beta 6)
- TAS2R16 (taste 2 receptor member 16)
- FASLG (Fas ligand)
- LAG3 (lymphocyte activating 3)
- IL2RG (interleukin 2 receptor subunit gamma)
- CDH5 (cadherin 5)
- CD36 (CD36 molecule)
- SCUBE1 (signal peptide, CUB domain and EGF like domain containing 1)
- VCAM1 (vascular cell adhesion molecule 1)
- SCNN1A (sodium channel epithelial 1 subunit alpha)
- CD74 (CD74 molecule)
- CXCL10 (C-X-C motif chemokine ligand 10)
- IL12RB2 (interleukin 12 receptor subunit beta 2)
- TNFRSF9 (TNF receptor superfamily member 9)
- P2RX1 (purinergic receptor P2X 1)
- ANTXR2 (ANTXR cell adhesion molecule 2)
- TNF (tumor necrosis factor)
- BMPR1A (bone morphogenetic protein receptor type 1A)
- NCBP3 (nuclear cap binding subunit 3)
- ITGA5 (integrin subunit alpha 5)
- PDGFRA (platelet derived growth factor receptor alpha)
- ECE1 (endothelin converting enzyme 1)
- TMEM123 (transmembrane protein 123)
- TGFBR3 (transforming growth factor beta receptor 3)
- IL17A (interleukin 17A)
- KIT (KIT proto-oncogene, receptor tyrosine kinase)
- ROBO4 (roundabout guidance receptor 4)
- KDR (kinase insert domain receptor)
- CD83 (CD83 molecule)
- GSR (glutathione-disulfide reductase)
- ITGA3 (integrin subunit alpha 3)
- ABCA1 (ATP binding cassette subfamily A member 1)
- SLC2A4 (solute carrier family 2 member 4)
- CD19 (CD19 molecule)
- IDE (insulin degrading enzyme)
- KLRD1 (killer cell lectin like receptor D1)
- IL13 (interleukin 13)
- TMC1 (transmembrane channel like 1)
- AQP4 (aquaporin 4)
- CHRNA7 (cholinergic receptor nicotinic alpha 7 subunit)
- NEU3 (neuraminidase 3)
- ENG (endoglin)
- TRPM8 (transient receptor potential cation channel subfamily M member 8)
- F3 (coagulation factor III, tissue factor)
- CLPTM1 (CLPTM1 regulator of GABA type A receptor forward trafficking)
- B4GALT1 (beta-1,4-galactosyltransferase 1)
- IL6ST (interleukin 6 cytokine family signal transducer)
- ITGA1 (integrin subunit alpha 1)
- ANTXR1 (ANTXR cell adhesion molecule 1)
- SCNN1G (sodium channel epithelial 1 subunit gamma)
- IGSF21 (immunoglobin superfamily member 21)
- ALCAM (activated leukocyte cell adhesion molecule)
- NCAM1 (neural cell adhesion molecule 1)
- THBS1 (thrombospondin 1)
- FLOT1 (flotillin 1)
- CD33 (CD33 molecule)
- ANO1 (anoctamin 1)
- TLR4 (toll like receptor 4)
- FOLR1 (folate receptor alpha)
- ST14 (ST14 transmembrane serine protease matriptase)
- MCAM (melanoma cell adhesion molecule)
- ANPEP (alanyl aminopeptidase, membrane)
- ATP1B2 (ATPase Na+/K+ transporting subunit beta 2)
- ITGB3 (integrin subunit beta 3)
- ITGAL (integrin subunit alpha L)

Genes annotated directly: is active in, IBA (145):
- A0A1D5QFT2
- A0A1D5QP04
- A0A5F7Z919
- A0A5F7ZE07
- A0A5F7ZIX6
- A0A5F7ZX20
- A0A5F8A6E2
- A0A5F8A6W3
- A0A5F8AGU7
- ACKR2 (atypical chemokine receptor 2)
- ACKR3 (atypical chemokine receptor 3)
- ACKR4 (atypical chemokine receptor 4)
- ADAM1 (a disintegrin and metalloproteinase domain 1)
- ADAM20 (ADAM metallopeptidase domain 20)
- ADAM21 (ADAM metallopeptidase domain 21)
- ADAM29 (ADAM metallopeptidase domain 29)
- ASGR1 (asialoglycoprotein receptor 1)
- ASGR2 (asialoglycoprotein receptor 2)
- AZGP1 (alpha-2-glycoprotein 1, zinc-binding)
- BTN1A1 (butyrophilin subfamily 1 member A1)
- BTN3A3 (butyrophilin subfamily 3 member A3)
- BTNL8 (butyrophilin like 8)
- CCR10 (C-C motif chemokine receptor 10)
- CCR3 (C-C motif chemokine receptor 3)
- CCR6 (C-C motif chemokine receptor 6)
- CCR8 (C-C motif chemokine receptor 8)
- CCR9 (C-C motif chemokine receptor 9)
- CCRL2 (C-C motif chemokine receptor like 2)
- CD163L1 (CD163 molecule like 1)
- CD1A (CD1a molecule)
- CD1B (CD1b molecule)
- CD1C (CD1c molecule)
- CD1D (CD1d molecule)
- CD1E (CD1e molecule)
- CD200R1 (CD200 receptor 1)
- CD200R1L (CD200 receptor 1 like)
- CD207 (CD207 molecule)
- CD209L2 (C-type lectin CD209L2)
- CD226 (CD226 molecule)
- CD248 (CD248 molecule)
- CD276 (CD276 molecule)
- CD3D (CD3 delta subunit of T-cell receptor complex)
- CD3G (CD3 gamma subunit of T-cell receptor complex)
- CD48 (CD48 molecule)
- CD58 (CD58 molecule)
- CD80 (CD80 molecule)
- CD84 (CD84 molecule)
- CD86 (CD86 molecule)
- CDC20 (cell division cycle 20)
- CLEC10A (C-type lectin domain containing 10A)
- CLEC17A (C-type lectin domain containing 17A)
- CLEC2A (C-type lectin domain family 2 member A)
- CLEC2B (C-type lectin domain family 2 member B)
- CLEC2D (C-type lectin domain family 2 member D)
- CLEC4A (C-type lectin domain family 4 member A)
- CLEC4C (C-type lectin domain family 4 member C)
- CLEC4D (C-type lectin domain family 4 member D)
- CLEC4E (C-type lectin domain family 4 member E)
- CLEC4F (C-type lectin domain family 4 member F)
- CLEC4G (C-type lectin domain family 4 member G)
- CLEC6A (C-type lectin domain containing 6A)
- CSF2RB (colony stimulating factor 2 receptor subunit beta)
- CX3CR1 (C-X3-C motif chemokine receptor 1)
- CXCL12 (C-X-C motif chemokine ligand 12)
- CXCR1 (C-X-C motif chemokine receptor 1)
- CXCR2 (C-X-C motif chemokine receptor 2)
- CXCR4 (C-X-C motif chemokine receptor 4)
- CXCR6 (C-X-C motif chemokine receptor 6)
- EPOR (erythropoietin receptor)
- ERMAP (erythroblast membrane associated protein)
- F7HDN1
- FAS (Fas cell surface death receptor)
- FCER1A (Fc epsilon receptor Ia)
- FCGR1A (Fc gamma receptor Ia)
- FCGR2A (Fc gamma receptor IIa)
- FCGR3 (Fc gamma receptor III)
- FCGRT (Fc gamma receptor and transporter)
- FCRL1 (Fc receptor like 1)
- FCRL2 (Fc receptor like 2)
- FCRL3 (Fc receptor like 3)
- FCRL4 (Fc receptor like 4)
- FCRL5 (Fc receptor like 5)
- FCRLA (Fc receptor like A)
- FCRLB (Fc receptor like B)
- GFRA1 (GDNF family receptor alpha 1)
- GFRA2 (GDNF family receptor alpha 2)
- GFRA4 (GDNF family receptor alpha 4)
- GFRAL (GDNF family receptor alpha like)
- GHR (growth hormone receptor)
- H9H2Y6
- H9H333
- HEPACAM (hepatic and glial cell adhesion molecule)
- HHLA2 (HHLA2 member of B7 family)
- ICOSLG (inducible T cell costimulator ligand)
- IL21R (interleukin 21 receptor)
- IL2RA (interleukin 2 receptor subunit alpha)
- IL40 (interleukin 40)
- IL4R (interleukin 4 receptor)
- IL9R (interleukin 9 receptor)
- LOC100426197 (class I histocompatibility antigen, Gogo-B*0101 alpha chain)
- LOC106995452 (saoe class I histocompatibility antigen, A alpha chain-like)
- LOC106996466
- LOC106998081 (UL-16 binding protein 5)
- LOC114672614
- LOC114679594 (disintegrin and metalloproteinase domain-containing protein 20-like)
- LOC694076 (UL16-binding protein 6)
- LOC694135 (UL16-binding protein 3)
- LOC694341 (UL16-binding protein 1)
- LOC694372 (class I histocompatibility antigen, Gogo-B*0103 alpha chain-like)
- LOC694466 (UL16-binding protein 2)
- LOC694600 (UL16-binding protein 2)
- LOC697527 (butyrophilin subfamily 2 member A1-like)
- LOC705334 (C-type lectin domain family 4 member G-like)
- LOC709999 (disintegrin and metalloproteinase domain-containing protein 1a-like)
- LOC713573 (disintegrin and metalloproteinase domain-containing protein 21-like)
- LOC713632 (disintegrin and metalloproteinase domain-containing protein 20-like)
- LOC719702 (HLA class I histocompatibility antigen, B-46 alpha chain-like)
- LOC720132
- LOC723030
- MAMU-A3 (major histocompatibility complex, class I, A)
- MAMU-E (major histocompatibility complex, class I, E)
- MAMU-F (major histocompatibility complex, class I, F)
- MICB (MHC class I polypeptide-related sequence B)
- MILR1 (mast cell immunoglobulin like receptor 1)
- MR1 (major histocompatibility complex, class I-related)
- MS4A2 (membrane spanning 4-domains A2)
- PDCD1 (programmed cell death 1)
- PDCD1LG2 (programmed cell death 1 ligand 2)
- PLET1 (placenta expressed transcript 1)
- RTN4RL2 (reticulon 4 receptor like 2)
- SELE (selectin E)
- SLAMF1 (signaling lymphocytic activation molecule family member 1)
- SLAMF6 (SLAM family member 6)
- SLAMF7 (SLAM family member 7)
- SLAMF8 (SLAM family member 8)
- SLAMF9 (SLAM family member 9)
- SPN (sialophorin)
- TAPBPL (TAP binding protein like)
- TNFRSF13B (TNF receptor superfamily member 13B)
- TNFRSF13C (TNF receptor superfamily member 13C)
- TNFRSF14 (TNF receptor superfamily member 14)
- TNFRSF18 (TNF receptor superfamily member 18)
- TNFRSF4 (TNF receptor superfamily member 4)
- VSTM5 (V-set and transmembrane domain containing 5)
- XCR1 (X-C motif chemokine receptor 1)

Genes annotated directly: is active in, IBA | located in, IEA (42):
- ADA (adenosine deaminase)
- ADAM30 (ADAM metallopeptidase domain 30)
- ADGRA3 (adhesion G protein-coupled receptor A3)
- ATP6AP2 (ATPase H+ transporting accessory protein 2)
- CCR1 (C-C motif chemokine receptor 1)
- CCR2 (C-C motif chemokine receptor 2)
- CCR4 (C-C motif chemokine receptor 4)
- CCR7 (C-C motif chemokine receptor 7)
- CD14 (CD14 molecule)
- CD163 (CD163 molecule)
- CD2 (CD2 molecule)
- CD209 (CD209 molecule)
- CD22 (CD22 molecule)
- CD244 (CD244 molecule)
- CD28 (CD28 molecule)
- CD3E (CD3 epsilon subunit of T-cell receptor complex)
- CD79A (CD79a molecule)
- CD79B (CD79b molecule)
- CD8A (CD8 subunit alpha)
- CLEC12B (C-type lectin domain family 12 member B)
- CXCR3 (C-X-C motif chemokine receptor 3)
- CXCR5 (C-X-C motif chemokine receptor 5)
- EFNA5 (ephrin A5)
- ENPP3 (ectonucleotide pyrophosphatase/phosphodiesterase 3)
- FCER1G (Fc epsilon receptor Ig)
- FCER2 (Fc epsilon receptor II)
- FCRL6 (Fc receptor like 6)
- GFRA3 (GDNF family receptor alpha 3)
- HFE (homeostatic iron regulator)
- IL2RB (interleukin 2 receptor subunit beta)
- IL7R (interleukin 7 receptor)
- KLRK1 (killer cell lectin like receptor K1)
- MS4A1 (membrane spanning 4-domains A1)
- P4HB (prolyl 4-hydroxylase subunit beta)
- PRND (prion like protein doppel)
- RS1 (retinoschisin 1)
- SELP (selectin P)
- SEMA7A (semaphorin 7A)
- TFR2 (transferrin receptor 2)
- TFRC (transferrin receptor)
- TNFRSF11A (TNF receptor superfamily member 11a)
- VTCN1 (V-set domain containing T cell activation inhibitor 1)

Genes annotated directly: located in, IEA | is active in, IBA (8):
- CD274 (CD274 molecule)
- CD4 (CD4 molecule)
- CD40 (CD40 molecule)
- CTLA4 (cytotoxic T-lymphocyte associated protein 4)
- MOG (myelin oligodendrocyte glycoprotein)
- PECAM1 (platelet and endothelial cell adhesion molecule 1)
- RTN4R (reticulon 4 receptor)
- SELL (selectin L)

Genes annotated directly: is active in, IEA (4):
TCN2 CNTFR NT5E THBD

Further genes annotated to more specific terms (1):
LCT
